Caballeronia cordobensis: curated Gene Ontology annotations
Source: UniProt-GOA
Evidence codes: EXP inferred from experiment

cinnamate reductase activity (molecular function, GO:0043786)
- BRPE67_CCDS01850 (Multifunctional alkene reductase/demethylase OYE): enables, EXP PMID:39867842
